Organism: Homo sapiens
Source: Harmonizome dataset GeneRIF Biological Term Annotations
Set type: biological term
Association: gene-biological term associations from literature-supported statements describing functions of genes
Measurement: association by literature curation

Genes (7):
F10, F3, F7, F8, HNF1A, HNF4A, TFPI

Gene set: factorfactor
